Smooth_muscle (part 3 of 4)
Homo sapiens, Enrichr library Jensen TISSUES

Set type: genes or proteins expressed in a tissue or cell type
Resource: http://tissues.jensenlab.org/

Genes, continued:
MICOS13, MICU1, MICU2, MID1IP1, MIDEAS, MIDN, MIEF2, MIEN1, MIER1, MIER2, MIER3, MIF4GD, MIMS2, MINDY1, MINDY2, MINDY3, MIOX, MIPEP, MIPOL1, MIR1915HG, MIR9-1HG, MIS18A, MIS18BP1, MISO1, MITD1,
MITF, MIX23, MKI67, MKKS, MKNK2, MKRN1, MKRN2, MKRN3, MKS1, MKX, MLF1, MLF2, MLLT1, MLLT11, MLLT6, MLPH, MLST8, MLX, MLXIP, MLYCD, MMAA, MMACHC, MMADHC, MMEL1, MMP14,
MMP15, MMP16, MMP2, MMP21, MMP24, MMP26, MMP3, MMRN2, MMS19, MMUT, MNAT1, MNMIP1, MNS1, MOB1A, MOB1B, MOB2, MOB4, MOCOS, MOCS1, MOCS2, MOCS3, MOGAT1, MOGAT3, MOK, MON1B,
MORC2, MORC3, MORF4L2, MORN1, MORN3, MOS, MOSPD1, MOV10L1, MOXD1, MPC1, MPDU1, MPDZ, MPEG1, MPG, MPHOSPH10, MPHOSPH6, MPHOSPH8, MPL, MPND, MPP3, MPP7, MPRIP, MPV17L, MPZL2, MPZL3,
MRAP, MRAS, MRE11, MRGPRD, MRGPRE, MRGPRF, MRGPRX2, MRI1, MRM3, MRNIP, MRO, MROH1, MROH2A, MROH9, MRPL1, MRPL10, MRPL13, MRPL14, MRPL15, MRPL16, MRPL17, MRPL19, MRPL2, MRPL21, MRPL23,
MRPL24, MRPL27, MRPL28, MRPL32, MRPL35, MRPL37, MRPL38, MRPL4, MRPL40, MRPL41, MRPL42, MRPL45, MRPL47, MRPL48, MRPL50, MRPL52, MRPL53, MRPL54, MRPL9, MRPS10, MRPS11, MRPS12, MRPS15, MRPS16, MRPS17,
MRPS22, MRPS23, MRPS24, MRPS25, MRPS28, MRPS30, MRPS31, MRPS33, MRPS34, MRPS35, MRPS5, MRPS6, MRPS7, MRPS9, MRRF, MRS2, MRTFA, MRTFB, MS4A13, MS4A2, MS4A3, MS4A6A, MS4A7, MS4A8, MSANTD2,
MSANTD3-TMEFF1, MSC, MSH2, MSH3, MSH4, MSH6, MSI1, MSI2, MSL1, MSMO1, MSMP, MSN, MSRB2, MSRB3, MST1R, MSTO1, MSX1, MT-CO1, MT-CO2, MT-CYB, MT-ND3, MT1H, MTA1, MTA2, MTARC2,
MTCH1, MTCH2, MTCL1, MTCL2, MTDH, MTERF1, MTERF3, MTFMT, MTFR1, MTFR1L, MTFR2, MTG1, MTHFD1, MTHFD1L, MTHFD2, MTHFSD, MTIF3, MTM1, MTMR1, MTMR11, MTMR12, MTMR14, MTMR3, MTMR4, MTMR7,
MTMR8, MTNAP1, MTO1, MTPAP, MTR, MTRES1, MTREX, MTRF1, MTRF1L, MTRR, MTSS2, MTTP, MTUS2, MTX1, MTX2, MTX3, MUC1, MUL1, MUM1, MUS81, MUSTN1, MVB12A, MVB12B, MVD, MVK,
MX1, MXD1, MXI1, MXRA7, MXRA8, MYADM, MYB, MYBL2, MYBPC2, MYC, MYCBP, MYCBPAP, MYD88, MYEOV, MYF5, MYG1, MYH11, MYH13, MYH15, MYL1, MYL11, MYL12A, MYL12B, MYL2, MYL3,
MYL4, MYL5, MYL6, MYL6B, MYL7, MYL9, MYLK, MYLK2, MYLK4, MYMK, MYNN, MYO10, MYO15A, MYO16, MYO18A, MYO19, MYO1A, MYO1C, MYO1H, MYO3B, MYO5B, MYO5C, MYO6, MYO7A, MYO9A,
MYO9B, MYOCD, MYOD1, MYOF, MYOG, MYOM2, MYORG, MYOT, MYRIP, MYSM1, MZF1, MZT2A, MZT2B, N4BP1, N4BP2, N4BP2L1, N4BP2L2, NAA10, NAA15, NAA16, NAA35, NAA38, NAA40, NAA80, NAALAD2,
NAALADL1, NAALADL2, NAB1, NAB2, NABP2, NACAD, NACC1, NACC2, NADK, NADK2, NADSYN1, NAE1, NAF1, NAGK, NAGPA, NALF1, NALF2, NAMPT, NANOS1, NANOS2, NANOS3, NAP1L1, NAP1L4, NAP1L5, NAP1L6P,
NAPA, NAPB, NAPG, NAPRT, NARS1, NARS2, NASP, NAT1, NAV1, NAV2, NAV3, NAXD, NAXE, NBAS, NBEA, NBEAL1, NBEAL2, NBL1, NBN, NBPF11, NBPF12, NBPF14, NBPF15, NBPF20, NBPF3,
NBPF4, NBPF6, NBR1, NCAM1, NCAM2, NCAPD2, NCAPD3, NCAPG, NCAPG2, NCBP1, NCBP2, NCBP2L, NCBP3, NCEH1, NCK2, NCKAP5L, NCKIPSD, NCOA1, NCOA3, NCOA5, NCOA6, NCOA7, NCOR1, NCOR2, NCS1,
NDE1, NDEL1, NDOR1, NDP, NDRG1, NDRG2, NDRG3, NDUFA13, NDUFA2, NDUFA3, NDUFA5, NDUFA8, NDUFAB1, NDUFAF1, NDUFAF2, NDUFAF3, NDUFAF4, NDUFAF6, NDUFAF7, NDUFB1, NDUFB11, NDUFB2, NDUFB3, NDUFB4, NDUFB5,
NDUFB6, NDUFB7, NDUFB8, NDUFC2, NDUFS3, NDUFS4, NDUFS5, NDUFS6, NDUFV2, NDUFV3, NEBL, NECAB1, NECAP1, NECTIN1, NECTIN2, NECTIN3, NEDD1, NEDD4, NEDD8, NEDD9, NEGR1, NEIL1, NEK1, NEK3, NEK5,
NEK7, NEK8, NELFA, NELL2, NEMF, NEMP1, NENF, NEO1, NES, NET1, NEU4, NEURL1B, NEURL4, NEUROD1, NEUROG2, NEUROG3, NEXMIF, NEXN, NF1, NF2, NFAM1, NFATC2, NFATC3, NFATC4, NFE2,
NFE2L1, NFE2L2, NFE2L3, NFIA, NFIB, NFIC, NFKB1, NFKB2, NFKBIA, NFKBIB, NFKBID, NFKBIE, NFRKB, NFS1, NFU1, NFXL1, NFYA, NFYB, NGB, NGDN, NGFR, NGLY1, NHEJ1, NHERF1, NHLH1,
NHLRC2, NHS, NHSL1, NIBAN1, NIBAN2, NICN1, NICOL1, NID2, NIF3L1, NIM1K, NINL, NIP7, NIPAL3, NIPBL, NIPSNAP2, NISCH, NIT1, NIT2, NKAIN3, NKAIN4, NKAPD1, NKD1, NKPD1, NKTR, NKX2-3,
NKX3-1, NKX3-2, NKX6-3, NLGN4X, NLGN4Y, NLRC4, NLRP10, NLRP13, NLRP14, NLRP2, NLRP3, NLRP4, NLRP6, NLRP7, NLRX1, NMB, NME6, NME7, NME8, NME9, NMI, NMNAT1, NMNAT2, NMNAT3, NMS,
NMT1, NMT2, NMU, NNT, NOA1, NOB1, NOBOX, NOD2, NODAL, NOL11, NOL4, NOL6, NOL7, NOMO1, NOMO2, NOMO3, NONO, NOP10, NOP58, NOPCHAP1, NOSIP, NOSTRIN, NOTCH1, NOTCH2NLA, NOTCH3,
NOTUM, NOX1, NOX4, NOXA1, NPAP1, NPAS2, NPB, NPC1, NPEPL1, NPFFR1, NPHS1, NPIPA1, NPIPA3, NPIPB7, NPLOC4, NPM1, NPM3, NPR1, NPR2, NPR3, NPRL2, NPRL3, NPTN, NPTX2, NPVF,
NPY, NPY2R, NPY4R, NPY5R, NQO1, NQO2, NR1D2, NR1H3, NR1H4, NR1I3, NR2C2, NR2C2AP, NR2F1, NR3C1, NR3C2, NR4A2, NR4A3, NR5A2, NRAP, NRARP, NRAS, NRBF2, NRBP1, NRBP2, NRCAM,
NRDC, NRDE2, NRF1, NRG4, NRIP1, NRIP2, NRP1, NRP2, NRROS, NRSN1, NRSN2, NSA2, NSD2, NSD3, NSDHL, NSF, NSFL1C, NSL1, NSMAF, NSMCE4A, NSMF, NSRP1, NSUN2, NSUN4, NSUN7,
NT5C, NT5C1A, NT5C2, NT5C3A, NT5C3B, NT5DC2, NT5DC4, NT5E, NTAN1, NTF3, NTHL1, NTMT1, NTMT2, NTN1, NTN3, NTPCR, NTRK1, NTRK2, NTRK3, NUAK2, NUB1, NUBP1, NUCB2, NUCLEOLIN, NUDC,
NUDCD1, NUDCD2, NUDCD3, NUDT1, NUDT12, NUDT14, NUDT15, NUDT16, NUDT16L1, NUDT17, NUDT2, NUDT21, NUDT22, NUDT4, NUDT6, NUDT8, NUDT9, NUFIP2, NUMA1, NUMB, NUMBL, NUP107, NUP153, NUP155, NUP188,
NUP35, NUP42, NUP43, NUP50, NUP58, NUP62, NUP88, NUS1, NUTF2, NWD1, NXF1, NXF3, NXF5, NXN, NXPE2, NXPH1, NYAP2, NYNRIN, OAS1, OAS2, OAT, OAZ1, OAZ3, OBI1, OBP2A,
OBSCN-AS1, OBSL1, OCA2, OCEL1, OCIAD1, OCRL, OCSTAMP, ODAD1, ODC1, ODF2L, ODR4, OFCC1, OFD1, OGDH, OGDHL, OGFOD2, OGFRL1, OGG1, OGN, OGT, OIT3, OLA1, OLAH, OLFM1, OLFML2A,
OLIG3, OLR1, OOEP, OOSP1, OPA1, OPA3, OPHN1, OPTC, OPTN, OR10AD1, OR1B1, OR2C3, OR2D3, OR2T11, OR2W3, OR4B1, OR4C15, OR4C3, OR4P4, OR51E1, OR51G1, OR51J1, OR51T1, OR52D1, OR5A2,
OR5F1, OR5P3, OR5T1, OR5T2, OR5T3, OR5V1, OR6B1, OR6B2, OR6B3, OR6K3, OR6M1, OR6P1, OR7A5, OR8D1, OR8S1, OR8U3, ORAI1, ORAI2, ORAI3, ORC1, ORC3, ORC4, ORC5, ORM1, ORM2,
OS9, OSBP, OSBP2, OSBPL1A, OSBPL2, OSBPL3, OSBPL5, OSBPL6, OSBPL9, OSER1, OSGEPL1, OSGIN2, OSM, OSTM1, OSTN, OTOF, OTOP1, OTOP2, OTP, OTUB1, OTUD1, OTUD4, OTUD6A, OTUD6B, OTUD7A,
OTUD7B, OTULIN, OTX1, OVCH1, OXCT1, OXCT2, OXER1, OXLD1, OXNAD1, OXR1, OXSM, OXSR1, OXTR, P2RX2, P2RX5, P2RX7, P2RY1, P2RY10, P2RY11, P2RY14, P3H1, P3H2, P4HA1, P4HA2, P4HA3,
P4HB, P4HTM, PA2G4, PABIR1, PABIR2, PABPC1, PABPC4, PABPC5, PABPN1, PACS1, PACSIN1, PACSIN3, PAFAH1B1, PAFAH1B2, PAGE3, PAGR1, PAICS, PAIP2, PAIP2B, PAK1, PAK1IP1, PAK4, PAK5, PAK6, PALB2,
PALD1, PALM, PALM2AKAP2, PALM3, PALMD, PAM, PANK2, PANK4, PANX1, PAOX, PAPLN, PAPOLA, PAPOLG, PAPSS1, PAQR7, PARD6A, PARD6G, PARK7, PARM1, PARN, PARP1, PARP14, PARPBP, PARS2, PARVA,
PASK, PATZ1, PAWR, PAX3, PAX4, PAX6, PAXBP1, PAXIP1, PAXX, PBRM1, PBX1, PBX3, PBXIP1, PC, PCARE, PCBP1, PCBP2, PCDH12, PCDH18, PCDH7, PCDH8, PCDHAC2, PCDHB1, PCDHB10, PCDHB11,
PCDHB12, PCDHB14, PCDHB15, PCDHB16, PCDHB4, PCDHB5, PCDHB8, PCDHGC4, PCED1A, PCGF1, PCGF2, PCGF3, PCIF1, PCK1, PCMT1, PCMTD2, PCNA, PCNP, PCNX2, PCNX3, PCNX4, PCOLCE, PCOLCE2, PCP4, PCSK2,
PCSK4, PCTP, PCYOX1, PCYOX1L, PCYT1A, PCYT1B, PDAP1, PDC, PDCD10, PDCD11, PDCD1LG2, PDCD4, PDCD6, PDCD6IP, PDCD7, PDCL, PDCL2, PDCL3, PDE11A, PDE12, PDE1B, PDE1C, PDE3B, PDE4D, PDE4DIP,
PDE5A, PDE6A, PDE6D, PDE7A, PDE7B, PDGFA, PDGFB, PDGFC, PDGFD, PDHA1, PDHA2, PDHB, PDHX, PDIA3, PDIA4, PDIA6, PDK1, PDK2, PDLIM3, PDLIM5, PDLIM7, PDP1, PDP2, PDPK1, PDPN,
PDPR, PDRG1, PDS5A, PDS5B, PDSS2, PDX1, PDXDC1, PDXP, PDZD11, PDZD2, PDZD8, PDZD9, PDZK1, PDZK1IP1, PDZRN3, PDZRN4, PEAK1, PEAK3, PEBP1, PECR, PEDS1, PEG3, PELI1, PELI2, PELI3,
PELO, PELP1, PENK, PER3, PERM1, PEX10, PEX11A, PEX13, PEX14, PEX16, PEX19, PEX2, PEX26, PEX3, PEX39, PEX5, PFDN1, PFDN5, PFKFB3, PFKM, PFKP, PFN1, PFN2, PFN3, PGAM1,
PGAM2, PGAM4, PGAP2, PGAP3, PGAP4, PGAP6, PGBD1, PGBD2, PGF, PGGHG, PGLS, PGLYRP2, PGM1, PGM2, PGM5, PGP, PGPEP1, PGPEP1L, PGR, PGRMC1, PGS1, PHACTR1, PHACTR2, PHACTR3, PHACTR4,
PHAF1, PHB1, PHB2, PHC1, PHC2, PHC3, PHF10, PHF11, PHF12, PHF14, PHF2, PHF20, PHF20L1, PHF21A, PHF23, PHF3, PHF5A, PHF6, PHF7, PHF8, PHGDH, PHIP, PHLDA1, PHLDA3, PHLDB1,
PHLDB3, PHLPP1, PHLPP2, PHOSPHO2, PHPT1, PHRF1, PHYH, PHYKPL, PI16, PI4K2B, PI4KB, PIANP, PIAS1, PICALM, PICK1, PIDD1, PIERCE1, PIF1, PIGA, PIGB, PIGH, PIGN, PIGQ, PIGR, PIGU,
PIGZ, PIH1D1, PIH1D2, PIK3C2A, PIK3C3, PIK3CA, PIK3CB, PIK3CD, PIK3CD-AS1, PIK3IP1, PIK3R1, PIK3R4, PIK3R5, PILRB, PIM1, PIN1, PIN4, PINK1, PIP4P1, PIP4P2, PIP5K1B, PIP5K1C, PIPOX, PISD, PITPNC1,
PITPNM1, PITPNM2, PITPNM3, PITRM1, PIWIL1, PJA1, PJA2, PKD1L1, PKD1L1-AS1, PKD2, PKDCC, PKIB, PKIG, PKLR, PKMYT1, PKN1, PKN2, PKN3, PKNOX2, PKP4, PLA1A, PLA2G10, PLA2G12A, PLA2G15, PLA2G3,
PLA2G4A, PLA2G4C, PLA2G5, PLA2R1, PLAAT1, PLAAT5, PLAGL2, PLAT, PLAUR, PLB1, PLCB1, PLCB2, PLCD1, PLCD4, PLCE1, PLCG1, PLCG2, PLCH1, PLCL1, PLD1, PLD2, PLD3, PLD6, PLEC, PLEKHA1,
PLEKHA3, PLEKHA4, PLEKHA5, PLEKHA7, PLEKHD1, PLEKHF2, PLEKHG1, PLEKHG2, PLEKHG4, PLEKHG5, PLEKHH1, PLEKHM2, PLEKHM3, PLEKHO2, PLEKHS1, PLET1, PLGRKT, PLIN3, PLK1, PLK2, PLK3, PLK5, PLN, PLOD1, PLOD2,
PLPBP, PLPP1, PLPP3, PLPPR3, PLPPR4, PLPPR5, PLRG1, PLS3, PLSCR4, PLSCR5, PLXDC2, PLXNA1, PLXNA2, PLXNB1, PLXNB2, PLXND1, PM20D2, PMCH, PMFBP1, PML, PMM2, PMS2, PMVK, PNCK, PNMA2,
PNMA6A, PNMA8A, PNMA8B, PNMT, PNN, PNPLA1, PNPLA5, PNPLA6, PNPLA7, PNPLA8, PNPT1, PNRC2, POC1A, POC5, PODXL2, POFUT3, POFUT4, POGK, POGLUT2, POGLUT3, POGZ, POLA1, POLA2, POLD1, POLD2,
POLD3, POLE3, POLG, POLH, POLI, POLQ, POLR1A, POLR1D, POLR1E, POLR1F, POLR1G, POLR2A, POLR2B, POLR2C, POLR2D, POLR2F, POLR2G, POLR2H, POLR3A, POLR3B, POLR3C, POLR3E, POLR3F, POLR3H, POLRMT,
POM121, POM121C, POM121L12, POM121L2, POM121L7P, POMGNT1, POMK, POMP, PON1, PON2, POP5, POP7, POPDC1, POPDC3, POR, PORCN, POSTN, POTEB, POTEC, POTEE, POTEF, POTEG, POTEH, POTEI, POTEJ,
POU2AF1, POU2AF2, POU2F1, POU3F4, POU4F3, POU6F1, POU6F2, PP13004, PP2D1, PPA1, PPARD, PPAT, PPCDC, PPCS, PPDPFL, PPEF1, PPEF2, PPFIA1, PPFIA3, PPFIA4, PPFIBP1, PPHLN1, PPIA, PPIAL4G, PPIC,
PPIE, PPIG, PPIH, PPIL2, PPIL3, PPIP5K2, PPM1B, PPM1E, PPM1F, PPM1G, PPM1H, PPM1K, PPM1M, PPME1, PPOX, PPP1CB, PPP1CC, PPP1R12A, PPP1R12B, PPP1R12C, PPP1R13B, PPP1R13L, PPP1R14A, PPP1R14B, PPP1R14D,
PPP1R15A, PPP1R15B, PPP1R1B, PPP1R2, PPP1R21, PPP1R3B, PPP1R3C, PPP1R3D, PPP1R42, PPP1R7, PPP1R8, PPP1R9A, PPP2CA, PPP2CB, PPP2R1B, PPP2R2A, PPP2R2B, PPP2R2C, PPP2R2D, PPP2R3A, PPP2R3C, PPP2R5B, PPP2R5E, PPP3CB, PPP3R2,
PPP4R1, PPP4R1L, PPP4R2, PPP4R3A, PPP4R3B, PPP5C, PPP6R1, PPP6R2, PPP6R3, PPRC1, PPT1, PPTC7, PPWD1, PQBP1, PRAF2, PRAG1, PRAME, PRAMEF12, PRAMEF7, PRAMEF8, PRC1, PRCC, PRCP, PRDM10, PRDM11,
PRDM14, PRDM15, PRDM2, PRDM5, PRDM6, PRDM8, PRDX1, PRDX2, PRDX3, PRDX4, PRDX5, PRDX6, PREB, PRELID1, PRELID2, PRELID3B, PRELP, PREP, PREPL, PREX2, PRG2, PRICKLE4, PRIM1, PRIMPOL, PRKAA1,
PRKAB1, PRKAB2, PRKACA, PRKACB, PRKACG, PRKAG2, PRKAR1A, PRKAR1B, PRKAR2A, PRKCA, PRKCB, PRKCD, PRKCE, PRKCG, PRKCH, PRKCSH, PRKD1, PRKD3, PRKG1, PRKG2, PRKN, PRKRA, PRKRIP1, PRKX, PRLHR,
PRM1, PRM3, PRMT2, PRMT3, PRMT6, PRMT7, PRMT8, PRMT9, PRND, PRNT, PROC, PROCR, PRODH, PROKR1, PROM1, PROM2, PRORP, PROS1, PROSER1, PROSER2, PROZ, PRPF18, PRPF19, PRPF31, PRPF39,
PRPF4, PRPF40A, PRPF40B, PRPF6, PRPF8, PRPH, PRPS1, PRPSAP2, PRR12, PRR14, PRR15L, PRR16, PRR25, PRR29, PRR30, PRR32, PRR7, PRRC1, PRRC2B, PRRC2C, PRRG2, PRRT3, PRRT4, PRRX1, PRRX2,
PRSS12, PRSS16, PRSS22, PRSS23, PRSS50, PRSS53, PRSS54, PRSS57, PRTG, PRTN3, PRUNE2, PRXL2B, PRXL2C, PSAP, PSEN1, PSENEN, PSG11, PSG3, PSG4, PSG5, PSG6, PSG8, PSG9, PSIP1, PSKH1,
PSKH2, PSMA1, PSMA4, PSMA5, PSMA6, PSMA8, PSMB10, PSMB3, PSMB5, PSMB6, PSMB7, PSMC1, PSMC2, PSMC3, PSMC4, PSMC5, PSMC6, PSMD1, PSMD10, PSMD13, PSMD2, PSMD3, PSMD4, PSMD5, PSMD6,
PSMD7, PSMD8, PSMD9, PSME1, PSME3, PSME3IP1, PSME4, PSMG1, PSMG2, PSMG3, PSPC1, PSTK, PSTPIP2, PTAR1, PTCD3, PTCH1, PTCHD1, PTCHD4, PTDSS1, PTDSS2, PTEN, PTER, PTF1A, PTGDS, PTGER3,
PTGER4, PTGES2, PTGES3, PTGES3L-AARSD1, PTGFRN, PTGIS, PTGR1, PTGR3, PTGS1, PTGS2, PTH1R, PTHLH, PTK2, PTK2B, PTK6, PTMA, PTMS, PTOV1, PTPA, PTPDC1, PTPMT1, PTPN1, PTPN11, PTPN12, PTPN14,
PTPN18, PTPN2, PTPN20, PTPN21, PTPN22, PTPN23, PTPN6, PTPN7, PTPN9, PTPRA, PTPRD, PTPRE, PTPRH, PTPRJ, PTPRK, PTPRM, PTPRR, PTPRT, PTPRU, PTRH1, PTRH2, PTS, PTTG1, PTTG1IP, PUF60,
PUM2, PUM3, PURB, PURG, PUS1, PUS10, PUS7L, PUSL1, PVRIG, PWWP3B, PXDN, PXK, PXMP4, PXN, PXT1, PXYLP1, PYCARD, PYCR1, PYGL, PYGM, PYGO1, PYGO2, PYHIN1, PYM1, PYROXD1,
PYROXD2, PYURF, PZP, Q5VXX5, Q5XPU7, Q6ZP70, Q6ZUH9, Q8NAS8, Q9H3C3, Q9P1D0, Q9P1L5, Q9UHT3, QNG1, QPCT, QRFP, QRICH1, QRSL1, QSER1, QSOX1, QSOX2, QTGAL, QTMAN, QTRT1, QTRT2, R3HCC1,
R3HCC1L, R3HDM2, RAB10, RAB11A, RAB11FIP2, RAB11FIP3, RAB12, RAB14, RAB15, RAB1A, RAB1B, RAB21, RAB22A, RAB23, RAB25, RAB26, RAB27B, RAB28, RAB29, RAB2A, RAB30, RAB32, RAB33A, RAB34, RAB35,
RAB37, RAB39A, RAB39B, RAB3D, RAB3GAP1, RAB3GAP2, RAB3IL1, RAB5A, RAB5B, RAB5IF, RAB6A, RAB6B, RAB6C, RAB7A, RAB9B, RABAC1, RABEP1, RABEPK, RABGGTA, RABGGTB, RABIF, RABL2A, RABL3, RABL6, RAC1,
RAC2, RAC3, RAD18, RAD21, RAD23A, RAD23B, RAD50, RAD51, RAD51AP2, RAD51B, RAD54L, RAD9A, RADX, RAE1, RAET1E, RAF1, RAG2, RAI14, RALA, RALB, RALBP1, RALGAPA2, RALGAPB, RALGDS, RALY,
RAMAC, RANBP1, RANBP17, RANBP2, RANBP3, RANBP3L, RANBP6, RANBP9, RANGAP1, RANGRF, RAP1A, RAP1GAP2, RAP2A, RAPGEF1, RAPGEF3, RAPGEF4, RAPGEF5, RAPH1, RAPSN, RARG, RARRES1, RARS1, RARS2, RASA3, RASAL1,
RASEF, RASGEF1A, RASGEF1C, RASGRF1, RASGRF2, RASL11A, RASL11B, RASSF1, RASSF2, RASSF3, RASSF4, RASSF6, RASSF8, RASSF9, RAVER1, RAVER2, RAX2, RB1, RB1CC1, RBBP4, RBBP5, RBBP6, RBBP7, RBBP8, RBBP8NL,
RBFA, RBFOX2, RBKS, RBL1, RBL2, RBM10, RBM12, RBM15, RBM17, RBM18, RBM19, RBM20, RBM22, RBM25, RBM26, RBM27, RBM28, RBM33, RBM34, RBM38, RBM39, RBM42, RBM43, RBM44, RBM45,
RBM48, RBM4B, RBM5, RBM6, RBM7, RBM8A, RBMS1, RBMS2, RBMS3, RBMX2, RBMXL1, RBMXL2, RBP1, RBP4, RBP7, RBPMS, RBSN, RC3H1, RCAN1, RCBTB1, RCBTB2, RCC1, RCC1L, RCCD1, RCN3,
RCOR1, RCOR3, RDH16, REC114, REC8, RECK, RECQL, RECQL5, REDIC1, REEP1, REEP2, REEP5, REEP6, RELA, RELB, RELCH, RELL1, REM1, RENBP, REPIN1, REPS1, RER1, RERE, RERG, RERGL,
RESF1, REST, RET, RETNLB, RETREG2, RETREG3, REV1, REV3L, REX1BD, REXO1, REXO2, RFC1, RFC3, RFC4, RFC5, RFESD, RFFL, RFK, RFNG, RFPL4A, RFTN1, RFTN2, RFX3, RFX4, RFX5,
RFX6, RFX7, RFXANK, RGCC, RGL1, RGL3, RGPD1, RGPD3, RGPD4, RGPD6, RGPD8, RGS11, RGS14, RGS18, RGS22, RGS3, RGS4, RGS6, RGS7, RGS7BP, RGS9BP, RHBDD2, RHBDD3, RHBDL1, RHBG,
RHEBL1, RHNO1, RHOA, RHOB, RHOBTB1, RHOC, RHOD, RHOF, RHOJ, RHOT1, RHOT2, RHOU, RHPN1, RHPN2, RIBC1, RIC1, RIC3, RIC8A, RIC8B, RICTOR, RIF1, RIGI, RIIAD1, RILP, RILPL1,
RIMBP2, RIMKLA, RIMOC1, RIMS1, RIMS2, RIMS4, RIN2, RIN3, RINL, RIOK1, RIOK3, RIOX2, RIPK1, RIPK2, RIPK3, RIPOR3, RIPPLY1, RIPPLY2, RIPPLY3, RIT1, RITA1, RLIM, RMDN1, RMDN3, RMI1,
RMI2, RMND1, RMND5B, RNASE7, RNASE8, RNASE9, RNASEH1, RNASEH2B, RNASEK, RNASEK-C17orf49, RNASEL, RNF103, RNF11, RNF111, RNF112, RNF113A, RNF113B, RNF114, RNF115, RNF121, RNF122, RNF125, RNF128, RNF13, RNF130,
RNF133, RNF135, RNF14, RNF141, RNF145, RNF146, RNF148, RNF149, RNF150, RNF157, RNF167, RNF17, RNF170, RNF175, RNF180, RNF182, RNF19A, RNF19B, RNF20, RNF207, RNF208, RNF213, RNF214, RNF215, RNF216,
RNF217, RNF24, RNF25, RNF26, RNF31, RNF32, RNF40, RNF43, RNF6, RNFT1, RNGTT, RNH1, RNMT, RNPEPL1, RO60, ROBO1, ROBO2, ROBO3, ROCK1, ROCK2, ROGDI, ROMO1, ROPN1, ROPN1B, ROR2,
RORA, RORB, RP1-241P17, RP2, RP9, RPA1, RPA2, RPA3, RPAIN, RPAP1, RPAP2, RPAP3, RPE, RPGR, RPGRIP1L, RPIA, RPL10, RPL10L, RPL12, RPL13, RPL13A, RPL14, RPL17-C18orf32, RPL21, RPL23A,
RPL24, RPL26, RPL3, RPL32, RPL35, RPL36, RPL38, RPL39L, RPL5, RPL7A, RPL8, RPN2, RPP21, RPP25, RPP25L, RPP30, RPP38-DT, RPP40, RPRD1A, RPS14, RPS15, RPS15A, RPS17, RPS19BP1, RPS20,
RPS25, RPS27A, RPS29, RPS3A, RPS5, RPS6, RPS6KA1, RPS6KA3, RPS6KA4, RPS6KA5, RPS6KA6, RPS6KB1, RPS6KB2, RPS6KC1, RPS6KL1, RPSA, RPTOR, RPUSD1, RPUSD2, RPUSD3, RPUSD4, RRAD, RRAGA, RRAGB, RRAGC,
RRAS, RRAS2, RRBP1, RRM2B, RRN3, RRP15, RRP1B, RRP36, RRP8, RRP9, RRS1, RSAD2, RSBN1, RSBN1L, RSF1, RSKR, RSL1D1, RSL24D1, RSPH10B2, RSPH14, RSPH3, RSPH4A, RSPH9, RSPO2, RSPO3,
RSPRY1, RSRC1, RSRC2, RSU1, RTBDN, RTCB, RTF1, RTF2, RTL10, RTL3, RTL4, RTL6, RTN1, RTN2, RTN3, RTN4, RTN4IP1, RTN4RL2, RTP2, RTP3, RTP4, RTP5, RTRAF, RTTN, RUBCNL,
RUFY1, RUFY2, RUFY3, RUNDC3A, RUNX3, RUSC1, RUSC2, RUVBL1, RUVBL2, RWDD1, RWDD2A, RWDD2B, RWDD3, RWDD4, RXRA, RXRB, RYK, RYR3, S100A10, S100A13, S100A4, S100A6, S100A7P3, S100PBP, S100Z,
S1PR1, S1PR3, S1PR5, SAAL1, SAC3D1, SACK1A, SACK1B, SACK1C, SACK1G, SACK1H, SACS, SAE1, SAFB, SAFB2, SAGE1, SALL1, SAMD10, SAMD11, SAMD14, SAMD15, SAMD3, SAMD4A, SAMD7, SAMD9, SAMD9L,
SAMHD1, SAMM50, SAMSN1, SAMTOR, SAP18, SAP30, SAP30BP, SAR1A, SAR1B, SARDH, SARNP, SARS2, SART1, SART3, SASH1, SASS6, SAT1, SAXO1, SAXO2, SAXO5, SAXO6, SBDS, SBF2, SBNO1, SBSPON,
SCAF1, SCAF4, SCAF8, SCAI, SCAMP4, SCAND1, SCAND3, SCAP, SCAPER, SCARA3, SCARA5, SCARB2, SCARF1, SCARF2, SCCPDH, SCD, SCD5, SCEL, SCFD2, SCG2, SCGB2A2, SCGB2B2, SCIN, SCLT1, SCLY,
SCML2, SCN11A, SCN1A, SCN2B, SCN3A, SCN3B, SCN4A, SCN4B, SCNN1D, SCO1, SCP2, SCP2D1, SCP2D1-AS1, SCRG1, SCRIB, SCRN1, SCRN2, SCRN3, SCUBE1, SCUBE2, SCYL1, SCYL2, SCYL3, SDC2, SDC3,
SDC4, SDCBP, SDCCAG8, SDE2, SDF2, SDHA, SDHAF2, SDHB, SDR39U1, SDS, SDSL, SEBOX, SEC14L1, SEC16B, SEC24A, SEC24B, SEC24C, SEC24D, SEC31A, SEC31B, SEC62, SEC63, SECISBP2L, SEL1L, SEL1L3,
SELENBP1, SELENOH, SELENOM, SELENOT, SEMA3A, SEMA3E, SEMA3G, SEMA4C, SEMA4D, SEMA4G, SEMA5A, SEMA6A, SEMA6B, SEMA7A, SEMG2, SENP1, SENP2, SENP6, SENP7, SENP8, SEPHS1, SEPTIN10, SEPTIN12, SEPTIN14, SEPTIN2,
SEPTIN4, SEPTIN9, SERAC1, SERBP1, SERGEF, SERINC1, SERINC2, SERINC5, SERP1, SERP2, SERPINA1, SERPINA3, SERPINA7, SERPINB12, SERPINB5, SERPINB6, SERPINC1, SERPINE1, SERPINF2, SERPING1, SERPINH1, SERTAD2, SERTAD4, SESN2, SESN3,
SET, SETBP1, SETD1A, SETD1B, SETD2, SETD5, SETD6, SETD7, SETDB2, SETX, SF1, SF3A1, SF3A2, SF3A3, SF3B1, SF3B2, SF3B3, SF3B5, SF3B6, SFMBT1, SFMBT2, SFN, SFPQ, SFRP1, SFSWAP
